Disease: facioscapulohumeral muscular dystrophy
Species: Mus musculus
Database: Alliance of Genome Resources disease annotations
Description: An autosomal dominant degenerative muscle disease characterized by slowly progressive weakness of the muscles of the face, upper-arm, and shoulder girdle. The onset of symptoms usually occurs in the first or second decade of life. Affected individuals usually present with impairment of upper extremity elevation. This tends to be followed by facial weakness, primarily involving the orbicularis oris and orbicularis oculi muscles. (Neuromuscul Disord 1997;7(1):55-62; Adams et al., Principles of Neurology, 6th ed, p1420)
Identifier: DOID:11727
Synonyms: facioscapulohumeral atrophies; facioscapulohumeral atrophy; Facio-Scapulo-Humeral Dystrophy; facioscapulohumeral muscular dystrophies; Facioscapulohumeral Type Progressive Muscular Dystrophy; Facioscapuloperoneal Muscular Dystrophy
Parent terms: is a muscular dystrophy
Child terms with annotated genes: facioscapulohumeral muscular dystrophy 3 (1); facioscapulohumeral muscular dystrophy 4 (1); facioscapulohumeral muscular dystrophy 2 (1)
Evidence codes: IEA electronic annotation; TAS traceable author statement

Associated genes (8):
- Duxf3 (double homeobox family member 3): implicated via orthology, IEA based on DUX4 (Hsa)
- Duxf4 (double homeobox family member 4): implicated via orthology, IEA based on DUX4 (Hsa)
- Fat1 (FAT atypical cadherin 1): implicated, TAS (Fat1<tm1Fhel>) PMID:23785297; TAS (Fat1<Gt(KST249)Byg>) PMID:23785297; TAS (Fat1<tm1.2Fhel>) PMID:23785297
- Frg1 (FSHD region gene 1): implicated via orthology, IEA based on FRG1 (Dme), frg-1 (Cel)
- Large1 (LARGE xylosyl- and glucuronyltransferase 1): implicated, TAS (Large1<myd>) PMID:7602333
- Slc25a31 (solute carrier family 25 (mitochondrial carrier; adenine nucleotide translocator), member 31): implicated via orthology, IEA based on PET9 (Sce)
- Slc25a4 (solute carrier family 25 (mitochondrial carrier, adenine nucleotide translocator), member 4): marker via orthology, IEA based on SLC25A4 (Hsa) | implicated via orthology, IEA based on PET9 (Sce)
- Slc25a5 (solute carrier family 25 (mitochondrial carrier, adenine nucleotide translocator), member 5): implicated via orthology, IEA based on PET9 (Sce)

Further genes annotated to more specific terms (3):
- Lrif1 (ligand dependent nuclear receptor interacting factor 1)
- Dnmt3b (DNA methyltransferase 3B)
- Smchd1 (SMC hinge domain containing 1)
